# MSpppapa

Organism: Caenorhabditis elegans
Source: Alliance of Genome Resources curated wild-type expression

embryonic cell

Genes expressed here (2):
- egl-18 (Putative transcription factor egl-18): (Nematoda Life Stage, in situ reporter) PMID:11532911
- elt-6 (Transcription factor elt-6): (Nematoda Life Stage, in situ reporter) PMID:11532911

Identifier: WBbt:0006497
Parent terms: is a apoptotic cell; is a embryonic cell
